GO0001569 patterning of blood vessels
Rattus norvegicus, miEAA, miRWalk GO mature

microRNAs (7):
rno-miR-382-5p rno-miR-30c-5p rno-miR-30e-5p rno-miR-290 rno-miR-130a-3p rno-miR-30b-5p rno-miR-30a-5p
